# NEK8 (NIMA related kinase 8)

Organism: Homo sapiens
Source: KEA3, mentha library
Content: binding partners from mentha

Interacting proteins (42):
- ABL1 (ABL proto-oncogene 1, non-receptor tyrosine kinase)
- ADAMTSL4 (ADAMTS like 4)
- AIP (AHR interacting HSP90 co-chaperone)
- ANKS3 (ankyrin repeat and sterile alpha motif domain containing 3)
- ANKS6 (ankyrin repeat and sterile alpha motif domain containing 6)
- CACYBP (calcyclin binding protein)
- CDC37 (cell division cycle 37, HSP90 cochaperone)
- CDKAL1 (CDKAL1 threonylcarbamoyladenosine tRNA methylthiotransferase)
- EGFR (epidermal growth factor receptor)
- FKBP4 (FKBP prolyl isomerase 4)
- FYN (FYN proto-oncogene, Src family tyrosine kinase)
- GRB2 (growth factor receptor bound protein 2)
- HSP90AA1 (heat shock protein 90 alpha family class A member 1)
- HSP90AB1 (heat shock protein 90 alpha family class B member 1)
- HSPA1A (heat shock protein family A (Hsp70) member 1A)
- HSPA1L (heat shock protein family A (Hsp70) member 1 like)
- HSPA6 (heat shock protein family A (Hsp70) member 6)
- KRTAP13-2 (keratin associated protein 13-2)
- MOB4 (MOB family member 4, phocein)
- MTR (5-methyltetrahydrofolate-homocysteine methyltransferase)
- NCK1 (NCK adaptor protein 1)
- NEK7 (NIMA related kinase 7)
- NEK9 (NIMA related kinase 9)
- NUDC (nuclear distribution C, dynein complex regulator)
- NUDCD2 (NudC domain containing 2)
- NUDCD3 (NudC domain containing 3)
- OXER1 (oxoeicosanoid receptor 1)
- PIH1D1 (PIH1 domain containing 1)
- RGS20 (regulator of G protein signaling 20)
- RPAP3 (RNA polymerase II associated protein 3)
- STIP1 (stress induced phosphoprotein 1)
- SUGT1 (SGT1 assembly cochaperone of MIS12 kinetochore complex)
- TCF4 (transcription factor 4)
- TRIM42 (tripartite motif containing 42)
- TRIM69 (tripartite motif containing 69)
- TTC1 (tetratricopeptide repeat domain 1)
- TTC4 (tetratricopeptide repeat domain 4)
- TUBA1A (tubulin alpha 1a)
- UBC (ubiquitin C)
- UBE3A (ubiquitin protein ligase E3A)
- UNC45A (unc-45 myosin chaperone A)
- UXT (ubiquitously expressed prefoldin like chaperone)
